# 16195754-table1

Organism: Homo sapiens
Source: Enrichr library GeneSigDB
Set type: gene signatures transcribed from tables of published papers
Resource: https://pubmed.ncbi.nlm.nih.gov/22110038/

Genes (17):
CEBPB, CEBPD, CLK4, CPT1B, DDIT3, DMTF1, JDP2, JUNB, KHDC4, PDE4DIP, PRDM15, PRKAB1, RASSF1, RELB, SNHG32, TGM1, TRPV1

Study: PMID:16195754
